Phenotype: supernumerary centrosomes
Species: Caenorhabditis elegans
Database: WormBase phenotype annotations
Description: A cell or cell of the animal exhibits extra centrosomes (a subcellular body consisting of two centrioles embedded in a protein matrix) compared to control.
Identifier: WBPhenotype:0002002
Parent terms: is a centrosome biogenesis variant

Genes whose perturbation gives this phenotype (4):
- sds-22 (Protein phosphatase 1 regulatory subunit SDS22 homolog): (allele) WBPaper00050670
- cye-1 (G1/S-specific cyclin-E): (RNAi) WBPaper00028464
- cdk-2 (Cyclin-dependent kinase 2;cyclin-dependent kinase): (RNAi) WBPaper00028464
- cki-2 (Cyclin-dependent kinase inhibitor domain-containing protein): (RNAi) WBPaper00028464
